GO term: transcription coregulator activity
Species: Candidozyma auris
Database: Gene Ontology annotations
Description: A transcription regulator activity that modulates the transcription of specific gene sets via binding to a DNA-binding transcription factor at a specific genomic locus, either on its own or as part of a complex. Coregulators often act by altering chromatin structure and modifications. For example, one class of transcription coregulators modifies chromatin structure through covalent modification of histones. A second class remodels the conformation of chromatin in an ATP-dependent fashion. A third class modulates interactions of DNA-bound DNA-binding transcription factors with other transcription coregulators.
Identifier: GO:0003712
Synonyms: transcription cofactor activity; transcription coreceptor activity; transcriptional co-regulator
Parent terms: is a transcription regulator activity
Child terms with annotated genes: transcription coactivator activity (6); transcription corepressor activity (2)
Aspect: molecular function
Evidence codes: IEA electronic annotation

Genes annotated directly: enables, IEA (22):
- B9J08_000647
- B9J08_001144
- B9J08_001961
- B9J08_002016
- B9J08_002127
- B9J08_002208
- B9J08_002370
- B9J08_002728
- B9J08_002941
- B9J08_003029
- B9J08_003619
- B9J08_003630
- B9J08_003670
- B9J08_003717
- B9J08_003858
- B9J08_004924
- B9J08_005203
- B9J08_005212
- B9J08_005384
- B9J08_005461
- CJI97_003692
- CJI97_004936

Further genes annotated to more specific terms (7):
B9J08_001170 B9J08_001191 B9J08_002837 B9J08_003721 B9J08_004752 B9J08_005401 CJI97_002892
